Organism: Saccharomyces cerevisiae S288C
Source: Alliance of Genome Resources disease annotations
Evidence codes: IEA electronic annotation

Associated genes (1):
- DNF3 (aminophospholipid-translocating P4-type ATPase DNF3): implicated via orthology, IEA based on ATP11A (Hsa)

Further genes annotated to more specific terms (22):
- PIK1 (1-phosphatidylinositol 4-kinase)
- RAV1 (Rav1p)
- YVC1 (Yvc1p)
- TRA1 (histone acetyltransferase TRA1)
- BNR1 (formin BNR1)
- SEO1 (putative permease SEO1)
- MCM2 (MCM DNA helicase complex subunit MCM2)
- FEN2 (Fen2p)
- KES1 (oxysterol-binding protein KES1)
- MYO1 (myosin 1)
- VHT1 (Vht1p)
- UBP10 (ubiquitin-specific protease UBP10)
- SAC6 (fimbrin)
- BNI1 (formin BNI1)
- YGL159W (uncharacterized protein)
- OSH2 (oxysterol-binding protein related protein OSH2)
- ACT1 (actin)
- OLE1 (stearoyl-CoA 9-desaturase)
- YCF1 (ATP-binding cassette glutathione S-conjugate transporter YCF1)
- HES1 (oxysterol-binding protein related protein HES1)
- PDE2 (3',5'-cyclic-nucleotide phosphodiesterase PDE2)
- PMC1 (calcium-transporting ATPase PMC1)

Disease: autosomal dominant nonsyndromic deafness
A nonsyndromic deafness characterized by an autosomal dominant inheritance mode.
Identifier: DOID:0050564
Synonyms: autosomal dominant deafness; AUTOSOMAL DOMINANT NONSYNDROMIC HEARING IMPAIRMENT; AUTOSOMAL DOMINANT NONSYNDROMIC HEARING LOSS; AUTOSOMAL DOMINANT NON-SYNDROMIC SENSORINEURAL DEAFNESS TYPE DFNA
Parent terms: is a nonsyndromic deafness; is a autosomal dominant disease; is a sensorineural hearing loss
Child terms with annotated genes: autosomal dominant auditory neuropathy 1 (1); autosomal dominant nonsyndromic deafness 82 (1); autosomal dominant nonsyndromic deafness 84 (1); autosomal dominant nonsyndromic deafness 85 (1); autosomal dominant nonsyndromic deafness 87 (1); autosomal dominant nonsyndromic deafness 71 (1); autosomal dominant nonsyndromic deafness 1 (2); autosomal dominant nonsyndromic deafness 17 (1); autosomal dominant nonsyndromic deafness 20 (1); autosomal dominant nonsyndromic deafness 25 (4); autosomal dominant nonsyndromic deafness 40 (1); autosomal dominant nonsyndromic deafness 4A (1); autosomal dominant nonsyndromic deafness 67 (3); autosomal dominant nonsyndromic deafness 70 (1); autosomal dominant nonsyndromic deafness 79 (1); autosomal dominant nonsyndromic deafness 74 (1); autosomal dominant nonsyndromic deafness 75 (1); autosomal dominant nonsyndromic deafness 76 (1); autosomal dominant nonsyndromic deafness 77 (1)
